# abnormal oocyte number

Organism: Mus musculus
Source: Mouse Genome Informatics, Mammalian Phenotype annotations of single-gene genotypes

anomaly in the number of germ cells in the female compared to the control

Genes whose perturbation gives this phenotype (2):
- Tgfbr3l (transforming growth factor, beta receptor III-like): Tgfbr3l<em2Djb>/Tgfbr3l<em2Djb> PMID:34910520
- at (atrichosis): at/at

Further genes annotated to more specific terms (94):
Zfx, Trim37, Cep250, Lhb, Peg3, Syce1, Ythdc2, Zfp296, Stra8, Pabpc1l, Ubb, 1700028K03Rik, Taf4b, Zcwpw1, Exosc10, Immp2l, Mirc5, Wdr48, Trp73, Fancc, Adrm1, Majin, Hsf2, Ccnb1ip1, Pepd,
Sycp2l, Irs2, Morc2b, Wdr62, 4930447C04Rik, Mad2l2, Nobox, Ankrd31, Wnt4, Slx4, Usp1, Lin28a, Dmc1, Mcm8, Cdk5rap2, Fshr, Prdm1, Atr, Cdk2, Tex12, Ube3a, Dnd1, Zc3hc1, Msh5, Prr19,
Kit, Sun1, mt-Tk, Meioc, Rnf111, Bcl2, Sohlh2, Mcm9, Meiob, Prdm9, repro36, Foxc1, Rad21l, Rspo1, Elavl2, repro14, Spdya, Terb1, Lhx8, Rbm46, Smarcad1, Hmmr, Lepr, Trip13, Spata22,
Kif18a, Uchl1, Cep63, Bmi1, Figla, Atm, Ybx2, Nbn, Kitl, Ranbp9, Rec8, Mcmdc2, Stag3, Spo11, Exo1, Rnf114, Bmp15, Sohlh1, Tet1

Identifier: MP:0020152
Parent terms: is a abnormal oocyte morphology
Child terms with annotated genes: decreased oocyte number (95)
